Relations of Homo sapiens TRIM42 in MSigDB transcription factor motif sets, through Pathway Commons

TRIM42 has its expression controlled by FOXF2; POU6F1.